Secondary motor area
Mus musculus, Enrichr library Allen Brain Atlas

Set type: genes expressed above or below the brain average in a brain structure
Resource: http://www.brain-map.org/

Up-regulated or higher (301):
Abcd2, Abhd14a, Actr8, Acvr1b, Adgrf1, Afap1l1, Aldh1a3, Antxrl, Aqp2, Arhgap32, Arpp19, Art1, Asap2, Atg9a, Atl1, Atoh8, Atrx, Atxn1, Baiap2l2, Bdkrb1, Blvrb, Bmp1, Bnipl, Bod1, Bsdc1,
Btn2a2, C12ORF45, C15ORF40, C17ORF59, C17ORF96, C19ORF57, C8ORF46, C9ORF41, Cacng3, Cadm2, Camk1g, Capn5, Carmil2, Casc3, Ccl5, Cd3g, Cdc26, Cdh10, Cdh12, Cdk2ap2, Cebpe, Cenpi, Cetn1, Cggbp1, Chd1l,
Chrm3, Chst7, Ckap5, CLEC18B, Cnga1, Cox18, Cpne8, Crbn, Creg2, Csgalnact1, Csmd1, Ctdp1, Ctnna2, Ctnnd2, Ctu1, CXORF23, CXORF65, Cyb5d1, Cyp17a1, Cyrib, Dact2, Dkkl1, Dnajc14, Dnase1l2, Doc2a,
Dpp3, Dpy19l1, Dsg3, Dusp9, Dyrk2, Echdc2, Egfl7, Egln1, Emx1, Ephb6, Epor, Evi5, Extl1, Fam117b, Fam81b, Fbxl12, Ffar3, Fgf4, Fgfr1op2, Fhod3, Flrt1, Fubp3, Fut4, Gadl1, Galnt4,
Gatad2b, Gins1, Gins2, Gipc1, Gipc2, Gk5, Gnb1l, Gnl2, Golga2, Gpr55, Gramd4, Grk6, Gtf3a, H1f3, Hkdc1, Hoxb6, Hoxc12, Hpgds, Hspbp1, Htatip2, Ifrd1, Ift54, Igsf9b, Il17ra, Il1rapl2,
Insm2, Ipo5, Irf2, Itsn2, Kbtbd12, Kcna6, Kcnb2, Kcng2, Kcnh3, Kcnh7, Kcnn4, Kcnq5, Kcnv1, Klhl28, Lactb2, Ltk, Man1c1, Map3k10, Mbip, Med11, Hgf, Mif4gd, Mras, Mrpl38, Mrpl48,
Mrps17, Msl3, Mst1r, Mtmr12, Mxd1, Myl2, Myl4, Myo9a, Nacc1, Naif1, Nanog, Ncf4, Ndst3, Nectin3, Nipa2, Nlgn1, Nlk, Nlrc3, Noazfp, Nol4, Nphp1, Nsd3, Nt5c, Oip5, Opcml,
Opn1sw, Or4e2, Or5i1, Ostm1, Oxsm, Padi4, Pak4, Pak5, Palmd, Pcdha6, Pclo, Pcnp, Pdzrn3, Pef1, Pik3c2g, Piwil2, Poldip2, Polr3h, Ppm1k, Prag1, Prex1, Psmb10, Pusl1, Rab33a, Rab39b,
Raph1, Rb1, Rbbp9, Rbm7, Rgs20, Rnf114, Rnf169, Sag, Ros1, Rpap3, Rps6ka3, Rragd, Rtn4rl2, S1pr3, SAA2-SAA4, Satb2, Sec11a, Sec24c, Sec61a1, Septin1, Septin8, Serpinc1, Sgsm3, Sh2d3c, Sh3bgrl3,
Sh3pxd2a, Sh3yl1, Shbg, Slc1a4, Slc30a8, Slc50a1, Slc61a1, Slc9a9, Slpi, Smarca4, Smtnl1, Smurf2, Smyd3, Smyd5, Snupn, Snw1, Specc1l, Spry2, Srpk2, Srpx, St6gal2, Stap1, Stard8, Stt3b, Susd4,
Susd5, Sytl2, Tecpr2, Tes, Tesk1, Tex28, Thap7, Thpo, Tjp1, Tlnrd1, Tmem121, Tmem151a, Tmem238, Tmem45a, Tmem63c, Tnfrsf11a, Tnnc1, Tom1, Trak2, Triap1, Trim50, Ttc13, Ttll11, Tubgcp6, Tyrobp,
Tyrp1, Ube2e2, Ube2l6, Ubtd2, Ulk3, Usp12, Utp25, Vip, Vipr1, Vps13a, Vps4b, Wdr48, Wnt10a, Xpnpep1, Yipf1, Zdhhc24, Zdhhc8, Zfp143, Zfp260, Zfp280d, Zfp287, Zfp637, Zfp771, ZNF43, ZNF688,
Zscan12

Down-regulated or lower (300):
Htr1b, Rps24, Elovl5, Cds2, Ak8, Sox10, Jam2, Mbp, Cacna2d2, Olig1, Slc4a4, Ece2, Slco3a1, Plp1, Spry1, Gfap, Slc6a11, Pycr3, Unc5b, Gpx3, Ngb, Znhit6, Edaradd, Kif5b, Baiap3,
Sparc, Cldn11, Eml6, Nrsn2, Qdpr, Pacs2, Slc44a1, Ndufv3, Lrsam1, Igdcc4, Slc5a3, Slc4a2, Rhog, Plxnc1, Plekhh1, Slc6a9, Cp, Ccdc137, Csrp1, Ssr1, SERPINB1, Ncoa4, Sncaip, Pigp, Glo1,
Mylk, Tspan9, Btd, Ret, Prelp, Ca14, Cd82, Cdkn2d, Col9a1, Mgarp, Cd248, Cryab, Timm50, Icos, Abhd4, Hopx, Vwa1, Slc45a3, Wnt1, Mag, Cartpt, Arrdc3, Itih3, Raf1, Zbtb20,
Aqp4, Agpat2, Hepacam, Aldh1l1, F2r, Aldoc, Kcnk13, Ttyh2, Clic6, Phkb, Tulp4, Cep290, Fbln7, Btn1a1, Tmem125, Rbms3, Slc8a3, Ttc12, Slc38a1, Inpp5f, Rpn2, Nudt21, Kcnj16, Aspa, Dlk1,
Nrf1, Elovl1, Dll1, Optn, Vat1, Yars1, Ebf3, Zfp423, Ascc3, Fnta, Nxph4, Hspb8, Tmem205, Map2k6, Gpr101, Abat, Aga, Mrps28, Clec12a, Drd2, G3bp1, Clcn5, Selenop, Lmo1, Bcan,
Isoc1, Plekhg3, Med31, Commd5, Gprc5b, Palld, Rcan3, Pllp, Lmbr1l, Dcdc2a, Slain1, Mpnd, Pofut2, Sema6d, Mtrr, Atp13a5, Sema3b, Galnt1, Oprm1, Astl, Cnmd, Ctps1, Vtn, Cstb, Dennd1b,
Mog, Tbrg4, Gphn, Rcl1, Calb2, Orc3, Slc29a1, Slc9a7, Tacr3, Carhsp1, Atp5pf, Cachd1, Grb10, Tppp3, Atp11a, Lgals8, Echs1, Pnpla2, Gfra1, Tpp1, Nr4a2, Ptgds, Peg10, Cd274, Fgfr1,
Foxd3, S100a16, Fbln1, Dscam, Col5a2, Dpysl4, Trim59, Blmh, Galr1, Eci2, Eps15l1, Slc22a6, Kifc1, Pnpo, Exosc3, Htr2c, Ciao1, Tbck, Tspan2, Zfp521, Usp54, Rab30, Ltbp3, Gltp, Rbm4,
Ift52, Zfhx3, Clrn3, Plcd4, Gja1, Irag1, Myo1f, Sema6a, Acsbg1, Nts, Cd81, Arhgap24, Dpp6, Esyt1, Gatm, Dennd5a, Alox5ap, Endod1, Ngdn, Cmtm5, C11ORF53, Abhd3, Slc36a4, Tead2, Nudt1,
Atp1a4, Atp1a2, Rc3h1, Baz2b, Ttc39a, Aldh18a1, Spon2, Krt25, Fa2h, Gab1, Pard3, Pla2g7, Nfe2l3, Dner, Ca2, C1ql2, Mobp, Inpp4b, Mrpl39, Lamp1, Entpd6, Osbpl9, Sema4g, Arhgef10, CYP2J2,
Olfml1, Mrps22, C14ORF37, Apoe, Mtss2, Qki, Fgfr3, Ptgr2, Nfkbie, Dbi, Gmps, Kmt5c, Glul, Fam178b, Id4, Tbkbp1, Ppcs, Kcnj10, Gpr137, Pcsk6, Gckr, Slc2a5, Fbrs, Cd74, Rab31,
Kctd9, Chst2, Ndrg1, Slc17a6, UGT1A3, Ppox, Wscd1, Rec8, Col11a1, Nherf2, Opalin, Rfk, Stmn4, Pdgfrb, Gjc3, Fnbp1, Zdhhc20, Calcr, Crb1, Tmem63a, Scg2, Gfi1b, Creb5, Daam2, Lamb2
